Set: Hemiplegia
Species: Homo sapiens
Database: Enrichr library Rare Diseases AutoRIF ARCHS4 Predictions
Set type: genes associated with a disease
Resource: https://amp.pharm.mssm.edu/geneshot/

Genes (200):
APOA2, FGL1, SLC39A14, SEMA4G, GRINA, TP53INP2, INHBC, DNAJB2, UGT1A4, SLC22A1, SLC25A47, KNG1, F2, PLEKHM2, C3P1, CFHR2, ABR, TOLLIP, SPTBN1, RP5-966M1.6, NR1H4, APOC2, SLC25A18, AFM, CLIP2,
AOX1, ALDH4A1, NOMO2, APCS, CYP2E1, F5, AGT, CYP2C8, SLC22A7, HSD17B6, G6PC1, ANG, HPN, PNPLA6, ANGPTL3, CDC42BPB, GYS2, C4BPA, TMPRSS6, ZC3H7B, SLCO1B1, F13B, SAA4, AGXT2, AKR1C4,
TJP2, SIRPA, BCL2L2, SERPIND1, LYNX1, ACSM5, MTSS2, MINK1, ITIH3, PCYT2, NUCB1, CP, HGFAC, CFHR3, WBP2, C2orf72, ORM2, HPR, CLSTN3, NDRG2, EPHX1, SELENOP, UGT2B4, MST1P2, POR,
PRODH2, MAT1A, MBL2, C2, AGXT, ALB, CFHR4, FGA, CYP27A1, INF2, PPP3R1, RRBP1, HAO1, CYP4A11, PPP6R2, HPX, PCSK6, APOC1, FMO5, ADH1A, GAS7, ADH6, SBF1, OGFR, HGD,
PROC, NACC2, SEC16B, C3, ITIH1, C9, PAH, C8A, PC, UGT2B7, F11, TF, MTND4P20, SERPINC1, RP4-608O15.3, C4B, SERPINA3, FTCD, CFI, GLYCTK, PIP5K1C, CHMP4B, SERPINF2, APOA5, MAOB,
ITPK1, SERPINA7, SERPINA11, ABCB11, TMBIM1, DPYS, PCK2, HPD, CPB2, CTIF, ITIH2, SERPINA4, FGB, AHSG, HAO2, VTN, DAB2IP, IGSF8, H6PD, APOC3, F9, GJB1, TAOK2, UROC1, CAMTA2,
APOC4-APOC2, OGDHL, NOMO1, SERPINA5, SLC2A2, FURIN, TMT1A, C8B, UGT2B10, GLUD1, TDO2, CYP2C9, AMBP, ASGR1, CFB, CAMKK2, A2M, ACOX2, APOH, SLC66A2, C4A, ASGR2, CLPTM1, SDF4, FGG,
ATXN7L3, ATRN, HP, ARHGEF10L, CYP2D6, UPF1, SLC38A3, ABCG8, CFH, C5, ABCB4, ARHGEF11, SERPINA1, PLG, ITIH4, ORM1, SDS, F7, CFHR5, SCAF1, ARG1, GAA, LAMP1, TMEM63B, MST1
